# positive regulation of amyloid-beta formation

Organism: Arabidopsis thaliana
Source: Gene Ontology annotations
Aspect: biological process
Evidence codes: ISS sequence or structural similarity

Any process that activates or increases the frequency, rate or extent of amyloid-beta formation.

Genes annotated directly (1):
- CASP3 (Uncharacterized protein family (UPF0497)): involved in, ISS

Identifier: GO:1902004
Synonyms: positive regulation of beta-amyloid formation; up regulation of beta-amyloid formation; up-regulation of beta-amyloid formation; upregulation of beta-amyloid formation
Parent terms: is a regulation of amyloid-beta formation; is a positive regulation of amyloid precursor protein catabolic process
Regulates: positively regulates amyloid-beta formation
